Regulator: Rybp (RING1 and YY1 binding protein)
Organism: Mus musculus
Source: RegNetwork

Targets (19):
- Atoh1 (atonal bHLH transcription factor 1)
- Cbx2 (chromobox 2)
- Cbx7 (chromobox 7)
- Cdx2 (caudal type homeobox 2)
- E2f6 (E2F transcription factor 6)
- Gata4 (GATA binding protein 4)
- L3mbtl2 (L3MBTL2 polycomb repressive complex 1 subunit)
- Msx1 (msh homeobox 1)
- Nkx2-2 (NK2 homeobox 2)
- Pax3 (paired box 3)
- Pcgf1 (polycomb group ring finger 1)
- Pcgf2 (polycomb group ring finger 2)
- Pcgf6 (polycomb group ring finger 6)
- Pou5f1 (POU domain, class 5, transcription factor 1)
- Ring1 (ring finger protein 1)
- Rnf2 (ring finger protein 2)
- Rybp (RING1 and YY1 binding protein)
- Tfcp2l1 (transcription factor CP2-like 1)
- Yy1 (YY1 transcription factor)
